Organism: Macaca mulatta
Source: Gene Ontology annotations
Aspect: biological process
Evidence codes: IBA biological aspect of ancestor; IEA electronic annotation

Genes annotated directly: involved in, IEA; IBA (6):
EAF1, EAF2, ELOA, LEO1, TCEA1, TCEA3

Genes annotated directly: involved in, IEA (24):
CDC73 ELL ELL2 ELL3 ELOB ENY2 F6XRN0 GTF2F2 MYZAP PAF1 POLR2B POLR2C POLR2D POLR2E POLR2F POLR2G POLR2H POLR2I POLR2J POLR2M RAD54L2 RTF1 SETD2 SKIC8

Genes annotated directly: involved in, IBA (4):
ELOF1, TCEANC2, PCID2, TCEANC

Genes annotated directly: involved in, IBA; IEA (7):
SUPT6H, SUPT4H1, SUPT5H, TCEA2, CDK9, LOC106994494, CTR9

Further genes annotated to more specific terms (13):
ASF1A, ASF1B, BRD2, BRD3, EPOP, GLYR1, HIRA, IWS1, SART3, SSRP1, SUPT16H, USP15, ZMYND11

GO term: transcription elongation by RNA polymerase II
The extension of an RNA molecule after transcription pausing and promoter clearance at an RNA polymerase II promoter by the addition of ribonucleotides catalyzed by RNA polymerase II.
Identifier: GO:0006368
Synonyms: RNA elongation from Pol II promoter; transcription elongation by RNA polymerase II promoter; transcription elongation from RNA polymerase II promoter
Parent terms: is a DNA-templated transcription elongation; part of transcription by RNA polymerase II
Child terms with annotated genes: maintenance of transcriptional fidelity during transcription elongation by RNA polymerase II (1); transcription elongation-coupled chromatin remodeling (16)
